congenital heart defects, hamartomas of tongue, and polysyndactyly
Mus musculus, Alliance of Genome Resources disease annotations

A syndrome characterized by congenital heart defects, hamartomas of tongue, and polysyndactyly that has material basis in homozygous or compound heterozygous mutation in the WDPCP gene on chromosome 2p15.

Identifier: DOID:0111591
Synonyms: CHDTHP; heart defect, tongue hamartoma and polysyndactyly; heart defect-tongue hamartoma-polysyndactyly syndrome; Orstavik Lindemann Solberg syndrome; Ostravik-Lindemann-Solberg syndrome
Parent terms: is a autosomal recessive disease; is a syndactyly; is a congenital heart disease; is a syndrome; is a hamartoma; is a Tongue Neoplasms
Evidence codes: IEA electronic annotation

Associated genes (1):
- Wdpcp (WD repeat containing planar cell polarity effector): implicated via orthology, IEA based on WDPCP (Hsa)
